FOXD3 (forkhead box D3)
Homo sapiens, ChEA3 tissue library, fibroblast

Content: genes co-expressed with the factor in samples of this tissue

Co-expressed genes (300):
ZSCAN10, PDZD4, MYCN, CBX2, CNMD, DCAF12L1, KIF26A, CAMKV, CLDN6, IGSF9B, KCNQ2, SMPDL3B, TENT5B, TMEM125, GLDC, WNK2, LARGE2, N4BP3, LSR, GRIK5, BEND4, KCNG3, RIMS4, CBLC, UGT3A2,
TMEM151B, SALL2, GAL3ST3, AP1M2, PLP1, CD24, PCDH1, KDR, SLC16A1, RCOR2, CDH1, PRKCG, AIF1L, KCNK5, DNMT3B, CDH3, VRTN, PRSS8, EPHA1, CELSR3, CXADR, TERF1, SEPHS1, RCC2, SPTBN2,
TNFRSF8, ARHGAP4, PHC1, NBEAL2, YBX2, SYT3, SPINT1, F11R, TAFA4, CGN, PROKR2, SINHCAF, CACNG5, MAP7, CCDC88C, LRRN1, SIT1, GPC4, IGF2BP1, IQGAP2, LIN28A, GPRIN2, KIRREL2, ALPL, LPCAT1,
CBS, NMRK2, VANGL2, ZIC2, COL26A1, JPH3, CACNA1B, DENND1C, JPH1, SLC7A3, ARHGAP45, GPR27, FGFR4, AASS, RNF44, FGFR2, IGSF9, SCG3, GCNT2, SALL4, NRARP, SORL1, PLEKHG4B, PALD1, TC2N,
CHST4, VASH2, MAL2, GRB7, LCK, HTR2C, GABRB3, ADRA2B, TRIM71, KIF21B, NXPH2, PIM2, PRSS50, HOOK1, DSG2, CLDN7, KDF1, LRATD2, PTPRZ1, SBK1, HCN4, CRYGFP, ADGRV1, LHFPL4, PROKR1,
RAC3, ZFP42, PALM3, RBM47, TUBB2B, LIN28B, JARID2, STK26, IGLON5, NKAIN1, TMEFF1, RHPN1, KLHDC7A, PHF21B, IGSF3, ADD2, CYP2S1, LY6L, ERBB2, CRABP1, FRAT2, IGDCC3, LINGO1, PRR36, ZIC3,
PCSK9, EPHX3, UNC13A, SYT6, COL9A3, COBL, PTPN6, NMU, ST14, GALNT17, GRID2, APELA, NUP210, CRIPTO, EPCAM, LRRC61, USP44, POLR3G, CECR2, IGSF21, TJP3, MFSD6L, MEGF10, NALF2, PCDHA12,
ZDHHC22, FAM220CP, TUNAR, CDK18, GPC3, NECTIN1, HSD11B2, CARMIL2, SNX10, RP5-862P8.2, HAS3, CGNL1, CRYBG2, PNMA3, SNRPN, SEMA4D, FGFBP3, DAZL, SLC7A8, NKX1-2, RAB19, ANO9, NLGN4X, PROM1, ESRP1,
PRSS45P, P2RY1, SALL3, MBTD1, FRAS1, PRKCQ, CDC42BPG, ARID3B, CACNA2D2, CAMSAP3, AFDN, FHIP1A, RAB11FIP4, PCDHA11, ZBED10P, RP11-392E22.3, ACTN3, IL17RD, SOX13, RP11-544M22.13, CDX4, HTR1A, WSCD1, CELSR2, CARD11,
MARCKSL1, TRIM28, CHST8, PLA2G3, MEX3A, RBM38, CRIP3, DLGAP3, FAM169A, KLHL23, GALNT8, CPVL, ADCY5, LLGL2, FGF19, DSC2, XKR7, GPRC6A, SOX2, PRDM14, FBN3, PARP1, TDRP, MDN1, MSX2P1,
PSIP1, PODXL, KRTCAP3, TRIM24, RP5-875O13.7, SLC29A1, GH2, IGF2BP3, SLC37A1, CHGA, UGP2, SYT4, VWDE, AKAP1, CRYGEP, SEMA6A, CDS1, ADCY1, TMEM278, SMO, TTC9, RPS6KA1, NOTCH1, DUSP16, L1TD1,
C13orf42, ARHGEF16, FHDC1, SLC16A9, CCNB1IP1, RP11-554D14.2, NUDT10, GDPD2, MAT1A, RIMS3, NLN, CENPVL3, FREM2, CALB1, GPC2, FASN, FZD3, PRSS44P, CACNG7, BNIP3P9, CUX2, CRMP1, RP11-547M24.1, TSTD1, CACNA1H
